Organism: Homo sapiens
Source: Human Phenotype Ontology gene annotations

Genes with this phenotype in their diseases (8):
- ADH5 (alcohol dehydrogenase 5 (class III), chi polypeptide): AMED syndrome, digenic (OMIM:619151, 1/7)
- KAT6B (lysine acetyltransferase 6B): blepharophimosis - intellectual disability syndrome, SBBYS type (OMIM:603736, 10/19)
- KCNN3 (potassium calcium-activated channel subfamily N member 3): Zimmermann-Laband syndrome 3 (OMIM:618658, 1/3)
- MED12 (mediator complex subunit 12): blepharophimosis - intellectual disability syndrome, MKB type (OMIM:300895, 1/5)
- NPR3 (natriuretic peptide receptor 3): Boudin-Mortier syndrome (OMIM:619543, 1/4)
- PTH1R (parathyroid hormone 1 receptor): Eiken syndrome (OMIM:600002, 1/1)
- RECQL (RecQ like helicase): RECON progeroid syndrome (OMIM:620370, 3/3)
- TBC1D24 (TBC1 domain family member 24): DOORS syndrome (OMIM:220500, 17/28)

Phenotype: Long thumb
Length of the thumb is greater than normal.
Identifier: HP:0032524
Parent terms: is a Abnormal thumb morphology
